# formate transmembrane transporter activity

Organism: Pseudomonas aeruginosa PAO1
Source: Gene Ontology annotations
Aspect: molecular function
Evidence codes: IBA biological aspect of ancestor

Enables the transfer of formate from one side of a membrane to the other. Formate is also known as methanoate, the anion HCOO- derived from methanoic (formic) acid.

Genes annotated directly (1):
- PA2777 (hypothetical protein): enables, IBA

Identifier: GO:0015499
Synonyms: formate uptake permease activity
Parent terms: is a monocarboxylic acid transmembrane transporter activity
